Organism: Dictyostelium discoideum
Source: Gene Ontology annotations
Aspect: biological process
Evidence codes: IBA biological aspect of ancestor; IDA direct assay; IEA electronic annotation

Genes annotated directly (5):
- pgtA (GlcNAc transferase): involved in, IDA PMID:25341530
- cand1 (HEAT repeat-containing protein): involved in, IEA; IBA
- gnt1 (GlcNAc transferase): involved in, IDA PMID:25341530; IBA
- phyA (prolyl 4-hydroxylase): involved in, IDA PMID:25341530
- agtA (UDP-Gal:fucoside alpha3-galactosyltransferase): involved in, IDA PMID:25341530

GO term: SCF complex assembly
The aggregation, arrangement and bonding together of a set of components to form the SKP1-Cullin/Cdc53-F-box protein ubiquitin ligase (SCF) complex.
Identifier: GO:0010265
Parent terms: is a protein-containing complex assembly
